Organism: Arabidopsis thaliana
Source: Gene Ontology annotations
Aspect: biological process
Evidence codes: IMP mutant phenotype

Genes annotated directly (1):
- RPA1A (replication protein A 1A): acts upstream of or within, IMP PMID:19153602

GO term: male meiosis I
A cell cycle process comprising the steps by which a cell progresses through male meiosis I, the first meiotic division in the male germline.
Identifier: GO:0007141
Synonyms: male meiosis I nuclear division
Parent terms: is a meiosis I; is a male meiotic nuclear division
